GO term: positive regulation of filamentous growth of a population of unicellular organisms in response to starvation
Species: Candida albicans SC5314
Database: Gene Ontology annotations
Description: Any process that activates or increases the frequency, rate or extent of filamentous growth of a population of unicellular organisms in response to starvation.
Identifier: GO:1900436
Synonyms: up regulation of filamentous growth of a population of unicellular organisms in response to starvation; up-regulation of filamentous growth of a population of unicellular organisms in response to starvation; upregulation of filamentous growth of a population of unicellular organisms in response to starvation
Parent terms: is a positive regulation of response to nutrient levels; is a positive regulation of filamentous growth of a population of unicellular organisms; is a regulation of filamentous growth of a population of unicellular organisms in response to starvation
Regulates: positively regulates filamentous growth of a population of unicellular organisms in response to starvation
Aspect: biological process
Evidence codes: IMP mutant phenotype

Genes annotated directly (26):
- HAP5 (Hap5p): acts upstream of or within, IMP PMID:16215174
- CPH1 (homeodomain family transcription factor): acts upstream of or within, IMP PMID:7992058; IMP PMID:9596738
- ASH1 (DNA-binding transcription repressor): acts upstream of or within, IMP PMID:12446785
- CSH3 (Csh3p): acts upstream of or within, IMP PMID:14756779
- HST7 (mitogen-activated protein kinase kinase): acts upstream of or within, IMP PMID:8917572; IMP PMID:9596738
- NIK1 (Nik1p): acts upstream of or within, IMP PMID:9618540
- SCH9 (serine/threonine protein kinase): acts upstream of or within, IMP PMID:20345900
- SNF5 (Snf5p): acts upstream of or within, IMP PMID:22359502
- CEK1 (mitogen-activated serine/threonine-protein kinase): acts upstream of or within, IMP PMID:9596738; IMP PMID:9398674
- TPK2 (cAMP-dependent protein kinase catalytic subunit): acts upstream of or within, IMP PMID:11886556; IMP PMID:10652099
- AFT2 (Aft2p): acts upstream of or within, IMP PMID:20595261
- GPA2 (guanine nucleotide-binding protein subunit alpha): acts upstream of or within, IMP PMID:12477787; IMP PMID:15302825; IMP PMID:15673611
- HDA1 (histone deacetylase): acts upstream of or within, IMP PMID:20730094
- GST2 (glutathione S-transferase GST2): acts upstream of or within, IMP PMID:24931501
- MKC1 (mitogen-activated serine/threonine-protein kinase): acts upstream of or within, IMP PMID:9493378
- SKN7 (kinase-regulated stress-responsive transcription factor): acts upstream of or within, IMP PMID:15039366
- SSK1 (mitogen-activated protein kinase kinase kinase): acts upstream of or within, IMP PMID:10639412
- SPT6 (chromatin-remodeling histone chaperone): acts upstream of or within, IMP PMID:20060921
- CLA4 (serine/threonine protein kinase): acts upstream of or within, IMP PMID:9259554
- SRR1 (Srr1p): acts upstream of or within, IMP PMID:21841121
- SIT4 (type 2A-related serine/threonine-protein phosphatase): acts upstream of or within, IMP PMID:14731272
- CRZ1 (DNA-binding transcription factor): acts upstream of or within, IMP PMID:16468987
- CYR1 (adenylate cyclase): acts upstream of or within, IMP PMID:16856944
- UME6 (Zn(II)2Cys6 transcription factor UME6): acts upstream of or within, IMP PMID:18216277
- EFG1 (KilA-N domain-containing central transcriptional regulator EFG1): acts upstream of or within, IMP PMID:11290709
- CST20 (mitogen-activated protein kinase kinase kinase kinase): acts upstream of or within, IMP PMID:8917571; IMP PMID:8917572; IMP PMID:9596738
